Organism: Drosophila melanogaster
Source: FlyEnrichr library GO Biological Process 2018
Set type: genes annotated to a Gene Ontology biological process

Genes (9):
- sgl (sugarless)
- bnl (branchless)
- sfl (sulfateless)
- csw (corkscrew)
- pyr (pyramus)
- stumps (stumps)
- htl (heartless)
- btl (breathless)
- ths (thisbe)

Gene set: cellular response to fibroblast growth factor stimulus (GO:0044344)
